Organism: Rattus norvegicus
Source: Rat Genome Database disease ontology annotations
Evidence codes: ISO sequence orthology

Genes annotated directly (1):
- Ak9 (adenylate kinase 9): ISO from OMIM; ISO from ClinVar PMID:25741868

Disease: spermatogenic failure 89
A spermatogenic failure characterized by severely reduced progressive motility of sperm that has material basis in homozygous or compound heterozygous mutation in the AK9 gene on chromosome 6q21.
Identifier: DOID:0070588
Synonyms: SPGF89
Parent terms: is a autosomal recessive disease; is a spermatogenic failure
